Relations of Homo sapiens MARCHF8 in curated interaction databases, through Pathway Commons

MARCHF8 interacts with ABCB1 (BioGRID) [PMID 34572328]; ARR3 (IntAct/BioGRID) [PMID 32296183]; ATP13A1 (BioGRID) [PMID 32614325]; B2M (BioGRID) [PMID 33540066]; BST2 (BioGRID) [PMID 31868081]; CA2 (BioGRID) [PMID 32614325]; CCDC47 (BioGRID) [PMID 32614325]; CD274 (BioGRID) [PMID 34183449]; CD44 (BioGRID) [PMID 34067416]; CD86 (BioGRID/HPRD) [PMID 12582153]; CDH1 (BioGRID) [PMID 33540066]; CDKAL1 (BioGRID) [PMID 32614325]; CGAS (BioGRID) [PMID 35503863]; CLN6 (BioGRID) [PMID 32614325]; CYB5B (IntAct/BioGRID) [PMID 32296183]; EXOSC3 (BioGRID) [PMID 32614325]; FA2H (IntAct/BioGRID) [PMID 32296183]; FAM131B (BioGRID) [PMID 32614325]; FUBP3 (BioGRID) [PMID 35695513]; GOSR2 (IntAct/BioGRID) [PMID 32296183]; HK2 (BioGRID) [PMID 36064706]; HMOX2 (BioGRID) [PMID 32614325]; HNRNPK (BioGRID) [PMID 36317879]; HYOU1 (BioGRID) [PMID 32614325]; IL1R1 (BioGRID) [PMID 22904187].
MARCHF8 interacts with IL1RAP (BioGRID) [PMID 22904187]; ITCH (BioGRID) [PMID 32614325]; LACTB (BioGRID) [PMID 32614325]; LSR (BioGRID) [PMID 32614325]; MOSPD2 (BioGRID) [PMID 32614325]; NOTCH2 (BioGRID) [PMID 32614325]; PABPC4 (BioGRID) [PMID 34612687]; PGM1 (BioGRID) [PMID 32614325]; PTDSS2 (BioGRID) [PMID 32614325]; PTK7 (BioGRID) [PMID 32614325]; PTPRF (BioGRID) [PMID 32614325]; RAB5C (BioGRID) [PMID 32614325]; SLC39A14 (BioGRID) [PMID 32614325]; STAT3 (BioGRID) [PMID 34067416]; TFRC (BioGRID) [PMID 23606747, 32614325]; TMEM14C (IntAct/BioGRID) [PMID 32296183]; TNFRSF10A (BioGRID) [PMID 23300075]; TNFRSF10B (BioGRID) [PMID 32614325]; UBE2D1 (BioGRID) [PMID 14722266]; UBE2D3 (BioGRID) [PMID 22904187, 35503863]; UBE2H (BioGRID) [PMID 14722266, 30759391]; VAMP2 (IntAct/BioGRID) [PMID 32296183]; VAMP7 (BioGRID) [PMID 32614325]; WDR6 (BioGRID) [PMID 32614325].